Organism: Homo sapiens
Source: ChEA3 tissue library, hematopoietic
Content: genes co-expressed with the factor in samples of this tissue

Co-expressed genes (300):
BUD31P2, VN1R5, RP11-803A13.1, AC007064.29, AC013268.4, NPAP1P7, RP11-1166P10.7, VN1R37P, VN1R25P, RP1-298M8.1, SLC25A36P1, OR5V1, HNF4GP1, OR52L2P, RAD54L, TAF1C, MRGPRX2, ZNF230, RP11-570J4.1, AC009500.2, CTB-158E9.2, RP11-136I13.1, RPSAP52, RP11-364P2.2, RP11-56H16.1,
VN1R40P, RP5-867C24.1, MYNN, TRGJP2, RP5-965K10.3, TBC1D3B, RP11-441M10.1, DLX2, EXOSC2, YJU2, LIAT1, AIF1L, JOSD2, PSMF1, AC002543.2, CCDC42, THEM6, GUSBP6, ANP32CP, SRD5A3, ZDHHC12, TRIQK, RP3-407E4.2, ZMYM3, HMGB3P8,
TRGJP1, AC008694.2, H3P38, RP11-142C4.4, DPH3, ZBTB3, PLIN3, ATP13A4, KCNA6, RP11-700P18.1, FHL3, RP11-493L12.6, MED11, RTN3, SINHCAFP2, RPL36, PRADC1, STOML3, PSMA6P2, BAD, TYSND1, RPL26P3, RPL18A, BTF3P7, DSEL,
CDC42EP3P1, NARS2, SLC25A6, WDR54, RPS20P2, VPS37A, EEF1D, TMED1, FKBP4P7, PHLDA2, DNPH1, RPS5, ATP5MC2, RBM11, CHRM3, RP5-1163L11.2, RP11-302F12.2, ARL2BPP6, RP11-420O16.2, RP11-55J15.2, RPS15, PSMD7, TPRX1, BLOC1S2, RP11-341N2.5,
CFHR4, TMEM139, RPS19, MRPL38, AC006486.9, MAPK8, MIF, RPS28, AP000347.4, APRT, PGAM5P1, DERL2, PMVK, RPL29, TXNDC17, UXT, SLC7A5P1, NDUFB11, GTF2IP3, RP11-316K19.3, ZNF440, RPL18, CTC-312O10.2, AC112229.6, CCL3P1,
HNRNPH1P1, GPX1, MILR1, GLB1, BEX3, RPL37P23, XPOTP1, UBXN1, CDK14, CSNK1A1, FAU, TFPT, RAB8A, HSD17B7, TOMM7, RPLP1, SF3B4, MRPL15, CHCHD2, XXBAC-BPG637J10.3, ST13, RPSAP38, DUSP12P1, NFKBIE, R3HCC1,
SCRN2, NDUFB7, FBXO34, RP11-43D4.2, TIMM13, NOL11, WASF4P, SLC38A11, AC012314.1, AC012314.2, AC012314.3, AC012314.4, AC012314.5, AC012314.6, RPL36AP33, RNF26, TGM6, MTHFD2P4, PKHD1L1, PTAR1, RPP40, E2F3, CTA-242H14.1, MPG, COMT,
FXYD5, ZNF207, TMF1, RPS14, FRAT2, METTL23, ERVW-2, TRAPPC3, RP11-416L21.1, RP11-568J23.1, MRPL20, ERMP1, PQBP1, GRPEL2, RPL3, ATP5MC1P1, EIF3G, EXOSC4, SPINK2, RP6-99M1.1, GPX1P2, SELENOH, EDF1, ST13P10, TIMM17B,
OR13E1P, CYP4F23P, SNRPEP6, BOLA2P3, NOSIP, RACK1, RPL34, NME2, STX10, AUP1, RP11-5P22.1, SNAPC1, MRPL57, RPL8, TIMM8B, RPS21, ECH1, HDDC2, SDCCAG8, AKR1A1, ATG4B, TEN1, MFAP1, RP4-717M23.2, RPL14,
HINT1, RRP9, TALDO1, ITPA, SSNA1, PLA2G1B, COX8A, CEP170, SLC39A4, NUDT14, PAM16, RPL31, TRIM43B, LSM7, PSMB10, BZW1P1, GGCT, RPS13, CROT, RPS29, RP11-20L24.1, GART, RP11-40H19.1, BTBD6P1, PPIL1,
PTTG1, CTD-2014B16.2, RPL32, GCNT7, WNK3, CUEDC2, TECR, RP11-20O24.4, SPA17P1, MYOD1, RPS3, RPS26, RP11-410L14.1, PRPF31, RPL17P26, THTPA, RP11-724O16.1, AP2S1, LMLN, MYO18A, RP11-458F8.3, PNLDC1, POLR2E, RPLP0, DRAP1,
WDR83OS, SNRPD2, MDH2, LTAP1, NTHL1, CUTA, RPS16, CTNNB1, RPL36AL, RPL23A, CCDC87, MTND4LP5, SNRNP27, PRC1, TMEM205, RPL36P16, SRI, NDUFAF3, PDCL3, PRMT1, RP11-90H3.1, TRAPPC1, RPL28, BCAP31, RHOC

Transcription factor: ZNF581 (zinc finger protein 581)
